# RAD21

Organism: Homo sapiens
Source: miEAA, miRTarBase mature

microRNAs (27):
- hsa-let-7a-5p
- hsa-miR-103a-3p
- hsa-miR-107
- hsa-miR-122-5p
- hsa-miR-143-5p
- hsa-miR-17-5p
- hsa-miR-191-5p
- hsa-miR-192-5p
- hsa-miR-215-5p
- hsa-miR-3148
- hsa-miR-32-5p
- hsa-miR-383-3p
- hsa-miR-383-5p
- hsa-miR-3944-5p
- hsa-miR-4428
- hsa-miR-4433a-3p
- hsa-miR-4433b-3p
- hsa-miR-4683
- hsa-miR-574-5p
- hsa-miR-6124
- hsa-miR-648
- hsa-miR-665
- hsa-miR-6715a-3p
- hsa-miR-6888-5p
- hsa-miR-875-3p
- hsa-miR-92a-3p
- hsa-miR-92b-3p
